# peptidyl-arginine modification

Organism: Homo sapiens
Source: Harmonizome dataset GO Biological Process Annotations 2023
Set type: biological process
Association: gene-biological process associations from curated gene annotations
Measurement: association by literature curation

The modification of peptidyl-arginine. (Gene Ontology, GO_0018195)

Genes (7):
- KRTCAP2 (keratinocyte associated protein 2)
- NDUFAF5 (NADH:ubiquinone oxidoreductase complex assembly factor 5)
- PARK7 (Parkinsonism associated deglycase)
- PRMT1 (protein arginine methyltransferase 1)
- PRMT5 (protein arginine methyltransferase 5)
- PRMT7 (protein arginine methyltransferase 7)
- PRMT8 (protein arginine methyltransferase 8)

Link: http://amigo.geneontology.org/amigo/term/GO_0018195
